Organism: Homo sapiens
Source: DSigDB
Evidence: approved drug, PubChem bioassay activity

Targets (2):
- ATP4B (ATPase H+/K+ transporting subunit beta)
- ATP4A (ATPase H+/K+ transporting subunit alpha)

Compound: ESOMEPRAZOLE STRONTIUM
